Organism: Rattus norvegicus
Source: Gene Ontology annotations
Aspect: biological process
Evidence codes: IEA electronic annotation; ISO sequence orthology

Genes annotated directly (1):
- Stc1 (stanniocalcin 1): involved in, IEA; ISO

GO term: negative regulation of renal phosphate excretion
Any process that stops, prevents or reduces the frequency, rate or extent of renal phosphate excretion.
Identifier: GO:1903403
Synonyms: down regulation of renal phosphate excretion; down regulation of renal phosphate ion excretion; down-regulation of renal phosphate excretion; down-regulation of renal phosphate ion excretion; downregulation of renal phosphate excretion; downregulation of renal phosphate ion excretion
Parent terms: is a negative regulation of multicellular organismal process; is a regulation of renal phosphate excretion
Regulates: negatively regulates renal phosphate excretion
